response to cycloheximide
Arabidopsis thaliana, Gene Ontology annotations

Any process that results in a change in state or activity of a cell or an organism (in terms of movement, secretion, enzyme production, gene expression, etc.) as a result of a cycloheximide stimulus. Cycloheximide (actidione) is an antibiotic produced by some Streptomyces species which interferes with protein synthesis in eukaryotes.

Identifier: GO:0046898
Synonyms: response to actidione
Parent terms: is a response to alcohol; is a response to ketone; is a response to nitrogen compound
Aspect: biological process
Evidence codes: IDA direct assay; IEA electronic annotation; IEP expression pattern

Genes annotated directly (5):
- LUG (transcriptional corepressor LEUNIG): involved in, IEP PMID:18390806
- SEU (SEUSS transcriptional co-regulator): involved in, IEP PMID:18390806
- PPCK2 (phosphoenolpyruvate carboxylase kinase 2): involved in, IDA; IEA
- LUH (LEUNIG-like protein): involved in, IEP PMID:18390806
- PPCK1 (phosphoenolpyruvate carboxylase kinase 1): involved in, IDA; IEA
